# negative regulation of secretion by cell

Organism: Homo sapiens
Source: Gene Ontology annotations
Aspect: biological process
Evidence codes: IDA direct assay; IEA electronic annotation

Any process that stops, prevents or reduces the frequency, rate or extent of secretion by cell.

Genes annotated directly (4):
- SYT4 (synaptotagmin 4): involved in, IEA
- VAMP8 (vesicle associated membrane protein 8): involved in, IDA PMID:12130530
- SYT11 (synaptotagmin 11): involved in, IEA
- VAMP3 (vesicle associated membrane protein 3): involved in, IDA PMID:12130530

Further genes annotated to more specific terms (134):
MTNR1B, RAB11FIP1, IL11, UCN, MIR146A, FCGR2B, FRMD4A, CDK5, MIR199A1, RAB11FIP3, SIRT4, SPI1, EDN1, SRRM3, PIM3, NPFF, CD200, HTR1B, SLC30A1, PDE1C, OSM, GRM7, SYT1, ATP9A, OPRK1,
BMP8A, LGALS9, INS, NMB, DRD2, RHBDF2, IL1B, SMCR8, HMGCR, FFAR4, DPH3, RAP1BL, GNAQ, APOE, CCR2, SNCA, GNAI2, GGCX, F2R, GABBR1, FGF23, ANXA1, MIDN, INHA, NPY5R,
LEP, CYP51A1, DRD4, NOTCH1, CRY1, STXBP3, OPRM1, P2RY1, TNFRSF1B, RAP1B, SERGEF, PNKD, CRY2, FOXO1, ERP29, CEACAM1, PSMD9, GJA1, RHBDF1, ADTRP, ADRA2B, HADH, CD84, STXBP6, CHGA,
FMR1, MIR19B1, KCNK9, ADRA2A, GNAZ, CBARP, LIF, HLA-F, TSPO, RSAD2, ABCC8, TACR2, RAP1A, WDR41, IRS1, ABAT, MIR93, PRKN, ACSL4, MIR19A, ADORA1, KLF7, MIR766, CD300A, RAB11FIP5,
RAB7A, MIR29B1, IL12A, NMU, IL12B, LILRB1, MIR30C1, CCN3, DRD3, GHSR, VPS4B, NR1H3, NPVF, CARTPT, REST, JAGN1, INHBB, KCNJ11, UCP2, PDE8B, FAM3D, ADRA2C, NCKAP1L, INHBA, IL1RAPL1,
KCNB1, CRHBP, EPHA5, C9orf72, TNFRSF1A, GNAI1, GNAO1, IDH2, RAB33B

Identifier: GO:1903531
Synonyms: down regulation of cellular secretion; down regulation of secretion by cell; down-regulation of cellular secretion; down-regulation of secretion by cell; downregulation of cellular secretion; downregulation of secretion by cell
Parent terms: is a negative regulation of cellular process; is a negative regulation of secretion; is a regulation of secretion by cell
Regulates: negatively regulates secretion by cell
Child terms with annotated genes: negative regulation of extracellular matrix constituent secretion (4); negative regulation of glutamate secretion (3); negative regulation of serotonin secretion (2); negative regulation of prostaglandin secretion (1); negative regulation of catecholamine secretion (11); negative regulation of exocytosis (32); negative regulation of hormone secretion (59); negative regulation of neurotransmitter secretion (7); negative regulation of protein secretion (66)
